microRNA set: ABC transporter disorders
Species: Homo sapiens
Database: miEAA, miRPathDB Reactome mature

microRNAs (4):
- hsa-miR-653-5p
- hsa-miR-615-3p
- hsa-miR-324-5p
- hsa-miR-331-3p
